Disease: amyotrophic lateral sclerosis type 16
Species: Homo sapiens
Database: Alliance of Genome Resources disease annotations
Description: An amyotrophic lateral sclerosis that has material basis in mutation in the SIGMAR1 gene (SETX) on chromosome 9.
Identifier: DOID:0060207
Synonyms: ALS16; amyotrophic lateral sclerosis 16; amyotrophic lateral sclerosis 16, juvenile
Parent terms: is a amyotrophic lateral sclerosis
Evidence codes: IAGP association of genotype and phenotype; IEA electronic annotation

Associated genes (1):
- SIGMAR1 (sigma receptor chaperone 1): implicated, IAGP | implicated via orthology, IEA based on ERG2 (Sce)
